Gene set: Obstructive sleep apnea
Species: Homo sapiens
Database: Enrichr library PheWeb 2019
Set type: genes mapped to variants associated with a trait
Resource: http://pheweb.sph.umich.edu/

Genes (19):
- AC093802.1
- ADAMTS12 (ADAM metallopeptidase with thrombospondin type 1 motif 12)
- AGTPBP1 (ATP/GTP binding carboxypeptidase 1)
- ANKUB1 (ankyrin repeat and ubiquitin domain containing 1)
- BCL11A (BCL11 transcription factor A)
- CDH19 (cadherin 19)
- DDHD1 (DDHD domain containing 1)
- GRM7 (glutamate metabotropic receptor 7)
- HUNK (hormonally up-regulated Neu-associated kinase)
- ID2 (inhibitor of DNA binding 2)
- NOX4 (NADPH oxidase 4)
- PAH (phenylalanine hydroxylase)
- PRMT8 (protein arginine methyltransferase 8)
- RETREG1 (reticulophagy regulator 1)
- RNF13 (ring finger protein 13)
- SEPTIN6 (septin 6)
- ST6GALNAC3 (ST6 N-acetylgalactosaminide alpha-2,6-sialyltransferase 3)
- YTHDF3 (YTH N6-methyladenosine RNA binding protein F3)
- ZMIZ1 (zinc finger MIZ-type containing 1)
